Organism: Homo sapiens
Source: Harmonizome dataset Phosphosite Textmining Biological Term Annotations
Set type: biological term
Association: protein-biological term associations by occurrence of biological term in abstracts of publications describing phosphosite on protein
Measurement: association by text-mining

Genes (62):
- AKT1 (AKT serine/threonine kinase 1)
- AKT2 (AKT serine/threonine kinase 2)
- ATF2 (activating transcription factor 2)
- BAIAP2L1 (BAR/IMD domain containing adaptor protein 2 like 1)
- CAPN2 (calpain 2)
- CDC42 (cell division cycle 42)
- CDK6 (cyclin dependent kinase 6)
- CFL1 (cofilin 1)
- CNN3 (calponin 3)
- CRK (CRK proto-oncogene, adaptor protein)
- CTNNB1 (catenin beta 1)
- DLG1 (discs large MAGUK scaffold protein 1)
- DNM2 (dynamin 2)
- EGFR (epidermal growth factor receptor)
- ELAVL1 (ELAV like RNA binding protein 1)
- ERBB2 (erb-b2 receptor tyrosine kinase 2)
- EZR (ezrin)
- F3 (coagulation factor III, tissue factor)
- FGD1 (FYVE, RhoGEF and PH domain containing 1)
- GJA1 (gap junction protein alpha 1)
- GORASP1 (golgi reassembly stacking protein 1)
- GRK2 (G protein-coupled receptor kinase 2)
- GSK3A (glycogen synthase kinase 3 alpha)
- GSK3B (glycogen synthase kinase 3 beta)
- IGF1R (insulin like growth factor 1 receptor)
- IRS1 (insulin receptor substrate 1)
- ITGB1 (integrin subunit beta 1)
- ITGB2 (integrin subunit beta 2)
- ITGB4 (integrin subunit beta 4)
- JUN (Jun proto-oncogene, AP-1 transcription factor subunit)
- KRT8 (keratin 8)
- LIMA1 (LIM domain and actin binding 1)
- MACF1 (microtubule actin crosslinking factor 1)
- MAPK1 (mitogen-activated protein kinase 1)
- MAPK14 (mitogen-activated protein kinase 14)
- MAPK3 (mitogen-activated protein kinase 3)
- MET (MET proto-oncogene, receptor tyrosine kinase)
- MSN (moesin)
- MST1R (macrophage stimulating 1 receptor)
- MYH9 (myosin heavy chain 9)
- MYL12B (myosin light chain 12B)
- NOS3 (nitric oxide synthase 3)
- PAK1 (p21 (RAC1) activated kinase 1)
- PAK2 (p21 (RAC1) activated kinase 2)
- PGRMC1 (progesterone receptor membrane component 1)
- PLD2 (phospholipase D2)
- PLEC (plectin)
- PRKCD (protein kinase C delta)
- PTK2 (protein tyrosine kinase 2)
- PTK2B (protein tyrosine kinase 2 beta)
- PXN (paxillin)
- RAPH1 (Ras association (RalGDS/AF-6) and pleckstrin homology domains 1)
- RB1 (RB transcriptional corepressor 1)
- RDX (radixin)
- RPS6 (ribosomal protein S6)
- RUNX2 (RUNX family transcription factor 2)
- SDC4 (syndecan 4)
- SERPINB5 (serpin family B member 5)
- SRC (SRC proto-oncogene, non-receptor tyrosine kinase)
- STAT3 (signal transducer and activator of transcription 3)
- STMN1 (stathmin 1)
- WASL (WASP like actin nucleation promoting factor)

Gene list: wound
Damage inflicted on the body as the direct or indirect result of an external force, with or without disruption of structural continuity. (Experimental Factor Ontology, EFO_0000546)
